Organism: Homo sapiens
Source: Rat Genome Database disease ontology annotations
Evidence codes: IAGP association of genotype and phenotype

Genes annotated directly (1):
- KCNJ13 (potassium inwardly rectifying channel subfamily J member 13): IAGP from OMIM

Disease: Leber congenital amaurosis 16
A Leber congenital amaurosis that has material basis in mutation in the KCNJ13 gene on chromosome 2q37.
Identifier: DOID:0110118
Synonyms: LCA16
Parent terms: is a autosomal recessive disease; is a Leber congenital amaurosis
